GO term: CENP-A recruiting complex
Species: Schizosaccharomyces pombe
Database: Gene Ontology annotations
Description: A protein complex that includes Mis16(Yippee family) and/or Mis18 (WD repeat) subunits that is involved in the deposition of centromere specific (CENP-A containing) nucleosomes at the centromere.
Identifier: GO:0098654
Parent terms: is a nuclear protein-containing complex
Aspect: cellular component
Evidence codes: IDA direct assay; IPI physical interaction

Genes annotated directly (4):
- mis16 (histone H4 chaperone, CENP-A recruiting complex CENP-A chaperone Mis16): part of, IDA PMID:24774534; IPI PMID:24774534; IDA PMID:29804820; IDA PMID:31371524
- mis18 (kinetochore protein Mis18): part of, IDA PMID:24774534; IPI PMID:24774534; IDA PMID:29804820; IDA PMID:31371524
- mis19 (protein Mis19): part of, IDA PMID:24774534; IPI PMID:24774534; IDA PMID:29804820; IDA PMID:31371524
- mis20 (protein Mis20): part of, IDA PMID:24774534; IPI PMID:24774534
